Disease: autosomal recessive limb-girdle muscular dystrophy type 2N
Species: Drosophila melanogaster
Database: Alliance of Genome Resources disease annotations
Description: An autosomal recessive limb-girdle muscular dystrophy that has material basis in homozygous or compound heterozygous mutation in the POMT2 gene on chromosome 14q24.3.
Identifier: DOID:0110298
Synonyms: LGMD2N; LGMDR14; limb-girdle muscular dystrophy, autosomal recessive 14; limb-girdle muscular dystrophy-dystroglycanopathy, POMT2-related; limb-girdle muscular dystrophy-dystroglycanopathy, type C2; limb-girdle muscular dystrophy, type 2N
Parent terms: is a autosomal recessive limb-girdle muscular dystrophy
Evidence codes: IEA electronic annotation

Associated genes (1):
- tw (twisted): implicated via orthology, IEA based on POMT2 (Hsa)
